Curated Gene Ontology annotations of one organism
Evidence codes: ISS sequence or structural similarity

mitochondrial inner membrane (cellular component, GO:0005743)
- MT-CYB (Cytochrome b): located in, ISS

Organism: Parascalops breweri
